Organism: Arabidopsis thaliana
Source: miEAA, miRBase Seed family mature

microRNAs (1):
ath-miR2937

microRNA set: UAAGAGC
